Organism: Mus musculus
Source: miEAA, miRTarBase mature

microRNAs (21):
mmu-miR-125a-3p, mmu-miR-3102-3p, mmu-miR-344e-3p, mmu-miR-466c-3p, mmu-miR-466b-3p, mmu-miR-466f-3p, mmu-miR-383-5p, mmu-miR-329-3p, mmu-miR-5098, mmu-miR-466m-3p, mmu-miR-344d-3p, mmu-miR-140-5p, mmu-miR-5101, mmu-miR-466o-3p, mmu-miR-466p-3p, mmu-miR-669b-5p, mmu-miR-362-3p, mmu-miR-466i-3p, mmu-miR-1b-5p, mmu-miR-467f, mmu-miR-410-3p

microRNA set: Rufy2
